Organism: Homo sapiens
Source: miEAA, miRPathDB Reactome mature

microRNAs (80):
- hsa-miR-34a-5p
- hsa-miR-17-3p
- hsa-miR-6766-5p
- hsa-miR-3678-3p
- hsa-miR-4634
- hsa-miR-3146
- hsa-miR-126-3p
- hsa-miR-106b-5p
- hsa-miR-6826-5p
- hsa-miR-744-5p
- hsa-miR-106a-5p
- hsa-miR-16-5p
- hsa-miR-29a-3p
- hsa-miR-93-5p
- hsa-miR-5094
- hsa-miR-148a-3p
- hsa-miR-130a-3p
- hsa-let-7e-5p
- hsa-miR-1298-5p
- hsa-miR-320c
- hsa-miR-569
- hsa-miR-26a-5p
- hsa-miR-451a
- hsa-miR-20b-5p
- hsa-miR-4464
- hsa-miR-143-3p
- hsa-miR-92b-5p
- hsa-miR-628-3p
- hsa-miR-4295
- hsa-miR-622
- hsa-miR-33a-3p
- hsa-miR-548b-3p
- hsa-miR-130b-3p
- hsa-miR-17-5p
- hsa-miR-145-3p
- hsa-miR-222-3p
- hsa-miR-31-5p
- hsa-miR-29b-3p
- hsa-miR-21-5p
- hsa-miR-19a-3p
- hsa-miR-1911-5p
- hsa-miR-214-3p
- hsa-miR-652-3p
- hsa-miR-184
- hsa-miR-6756-5p
- hsa-miR-519d-3p
- hsa-miR-330-3p
- hsa-miR-3121-3p
- hsa-miR-186-5p
- hsa-miR-193b-3p
- hsa-miR-4638-3p
- hsa-miR-148b-3p
- hsa-miR-484
- hsa-miR-152-3p
- hsa-miR-301b-3p
- hsa-miR-4776-5p
- hsa-miR-3666
- hsa-miR-100-5p
- hsa-miR-22-3p
- hsa-miR-3668
- hsa-miR-301a-3p
- hsa-miR-409-3p
- hsa-miR-382-3p
- hsa-let-7b-5p
- hsa-miR-3619-3p
- hsa-miR-3654
- hsa-miR-4276
- hsa-miR-497-5p
- hsa-miR-23b-3p
- hsa-let-7a-5p
- hsa-miR-494-3p
- hsa-miR-99a-5p
- hsa-miR-125b-1-3p
- hsa-miR-6806-5p
- hsa-miR-221-3p
- hsa-miR-454-3p
- hsa-miR-4748
- hsa-miR-518c-3p
- hsa-miR-200a-3p
- hsa-miR-20a-5p

microRNA set: TP53 Regulates Metabolic Genes
